BHLHE22 (basic helix-loop-helix family member e22)
Homo sapiens, ChEA3 tissue library, heart

Content: genes co-expressed with the factor in samples of this tissue

Co-expressed genes (300):
DNAJC19, GCSH, MRPS33, RWDD1, CH507-9B2.9, UQCC5, ATP5MG, CCNI2, MRPL22, CMC1, PLAAT3, MRPS18C, MGST2, CISD3, NDUFB4, DNLZ, UQCRB, LSM3, METTL5, SELENOK, FDX1, TMA7, NTAQ1, CTC-260F20.3, TOMM7,
ETFA, PET100, POMP, FABP5, KGD4, SNRNP27, VCF2, C1D, CISD1, RBIS, XCL1, CHCHD1, SOX17, SOD1, COX17, IER3IP1, NDUFC2, RAB4A, SNRPG, AMZ2P1, PGP, CTD-2510F5.6, SEM1, CIB1, NDUFA6,
ZNF706, EGFLAM, MPC2, MRPL57, PCP4, RP11-435I10.4, UQCC2, NDUFB6, EBAG9, SDR16C5, COXFA4, CCN6, MRPL11, RAB12, ATP5MJ, EIF2S2P3, TRMT10C, ATP5F1E, CLIC2, MICOS10, PFDN4, SPRYD7, MRPL52, UBE2D1, AK6,
TFF3, C1orf56, COX6C, UBE2B, SPAG8, AC110615.1, TMEM134, CCDC152, BOLA2, NDUFAF4, LMX1A, TMEM11, MKKS, GPN3, MRPL51, FKBP3, RTRAF, IGFLR1, ZCRB1, COMMD6, RPL17-C18orf32, GATB, RPL36AL, UQCRFS1, ANAPC11,
HMGB1P5, CAMK2N1, OXGR1, PRKRA, SNRNP35, PAX6, TIMM8B, RP11-529J17.3, COX5A, RNASEK-C17orf49, MSRB2, MIF4GD, PIN4, BEX5, CTD-2192J16.22, BAG2, PARK7, REEP5, POLR2F, PHKG1, TREH, RPS2P7, MRPS17, DDTL, DNASE1L3,
PPP1R1C, RPL3P4, CNTD1, UQCRQ, DGAT1, NDUFB3, TMEM120A, C5orf63, DPM3, TMEM70, ATP12A, MRPS12, SMDT1, PTGDR2, COA8, TBCA, COX7A2L, MRPL33, ARL3, DNAJC15, FUNDC2, NODAL, SMIM10L1, COX5B, COX7B,
COMMD1, CENATAC, TMSB4Y, GADD45GIP1, LDLRAD2, MRPL13, SPTSSA, SNX22, SMCO1, RFK, MCMDC2, ACOT13, KCMF1, RP11-468E2.2, ISM1, MIEN1, POLR2J, RPA3, MMACHC, GTF2IRD1P1, ATP6V1C2, SNRPF, GPR37L1, MRPL1, CCDC25,
SUCLG1, RAD9A, PRICKLE4, GRPEL1, MCTS1, RPS26, EGFL8, CIDEB, SYF2, DEGS2, CLVS1, SNRPB2, MRPS31, LMO1, TMBIM4, FRG1, SNU13, CRIPT, CWC27, STXBP6, SLC25A26, TCF15, ATP5PB, FSCN3, HIKESHI,
ISCA2, CLDN22, RPS21, NDUFA1, SS18L2, SMIM20, MED4, TXNDC17, RP11-758I14.3, DBI, BDH1, RPLP1, MSX1, TRAPPC5, DYNLL2, GTF2F2, ATP5PF, RPS2P55, SCN4B, MRPL35, SH2D7, MRPS21, TTC22, CCDC74BP1, FXN,
CABP7, TMEM220, CXCL14, RPS28, P2RX5-TAX1BP3, GSC, BRF2, CAPN12, EMX1, HOXA13, NDUFA5, HPGD, MTATP8P1, TIMM9, RP11-341N2.5, RHOH, GTF2H5, ST6GALNAC2, KCNK1, RPL31P11, NACA4P, TRMT112, DLX5, S100Z, XXBAC-BCX105D18.9,
RPL34, NECAB1, CLDN10, TUSC1, CIMIP2A, NR2C2AP, DDO, S100A1, DEFA6, NDUFA3, PTRHD1, TIMM17A, NR1I3, C19orf33, TRAPPC2B, DMAC1, SETD9, CSTB, RAB18, PPT2, RPL23AP57, RSPH9, CAMTA1, P2RY11, MOCS2,
POU5F1B, RP11-290O12.1, PDGFRL, DMRTA2, RPL23AP61, COX16, RUNX3, CATSPERH, SETD6, MLX, LTB, PRAC1, HINT1, CYB5A, RP11-356M20.2, NENF, DHRS7B, CCZ1B, AC009245.3, UBL3, NRN1, CNIH4, RPL23AP31, ELOB, KLRF1
